Organism: Homo sapiens
Source: Probes & Drugs

Targets (4):
- CYP73A16: biochemical pActivity 6.19
- FBXO3 (F-box protein 3): biochemical pActivity 4.75
- FFP: biochemical pActivity 4.25
- HSD17B10 (hydroxysteroid 17-beta dehydrogenase 10): biochemical pActivity 4.6

Compound: PD229146
